phosphoglycolate phosphatase activity
Bos taurus, Gene Ontology annotations

Catalysis of the reaction: 2-phosphoglycolate + H2O = glycolate + phosphate.

Identifier: GO:0008967
Parent terms: is a phosphatase activity
Aspect: molecular function
Evidence codes: IEA electronic annotation; ISS sequence or structural similarity

Genes annotated directly (1):
- PGP (phosphoglycolate phosphatase): enables, IEA; ISS
